# cardiovalvulitis

Organism: Mus musculus
Source: Mouse Genome Informatics, Mammalian Phenotype annotations of single-gene genotypes

local accumulation of fluid, plasma proteins, and leukocytes in one or more valves of the heart

Genes whose perturbation gives this phenotype (3):
- Lpo (lactoperoxidase): Lpo<em1Zlu>/Lpo<em1Zlu> PMID:34127712
- Tax1bp1 (Tax1 (human T cell leukemia virus type I) binding protein 1): Tax1bp1<tm1Ktj>/Tax1bp1<tm1Ktj> PMID:18239685
- Tnf (tumor necrosis factor): Tnf<tm2Gkl>/Tnf<tm2Gkl> PMID:26195802; Tnf<Bpsm1>/Tnf<+> PMID:26195802; Tnf<em4Boui>/Tnf<+> PMID:33210082

Further genes annotated to more specific terms (2):
- Rbpj (recombination signal binding protein for immunoglobulin kappa J region)
- Notch1 (notch 1)

Identifier: MP:0031118
Synonyms: cardiac valve inflammation; cardiac valvulitis; cardial valve inflammation; heart valve inflammation; heart valvulitis; inflammation of the cardiac valves
Parent terms: is a heart inflammation; is a abnormal heart valve physiology
Child terms with annotated genes: aortic valve inflammation (3); mitral valve inflammation (1)
